Gene set: PMC6712555 F2
Species: Homo sapiens
Database: Enrichr library PFOCR Pathways 2023
Study: PMC6712555
Set type: genes read from a pathway figure of a published paper
Resource: https://pfocr.wikipathways.org/

Genes (9):
- VCAM1 (vascular cell adhesion molecule 1)
- MMP8 (matrix metallopeptidase 8)
- ICAM1 (intercellular adhesion molecule 1)
- APBA3 (amyloid beta precursor protein binding family A member 3)
- CCR2 (C-C motif chemokine receptor 2)
- IL1B (interleukin 1 beta)
- VEGFA (vascular endothelial growth factor A)
- MMP9 (matrix metallopeptidase 9)
- CDH5 (cadherin 5)
